Organism: Macaca mulatta
Source: Gene Ontology annotations
Aspect: biological process
Evidence codes: IEA electronic annotation

Genes annotated directly (1):
- CALB1 (calbindin 1): involved in, IEA

GO term: metanephric connecting tubule development
The process whose specific outcome is the progression of the metanephric connecting tubule over time, from its formation to the mature structure. The metanephric connecting tubule is a tubular segment of the metanephric nephron; it connects the distal convoluted tubule to the collecting duct in the metanephros.
Identifier: GO:0072286
Synonyms: metanephric connecting duct development
Parent terms: is a connecting tubule development; is a metanephric nephron tubule development
